GOBP_PHOSPHOCREATINE_METABOLIC_PROCESS
Mus musculus, MSigDB 2026.2.Mm, GO biological process

phosphocreatine metabolic process

Exact source: GO:0006603

Members (5):
- Ckm (creatine kinase, muscle)
- Ckb (creatine kinase, brain)
- Ckmt1 (creatine kinase, mitochondrial 1, ubiquitous)
- Rnf7 (ring finger protein 7)
- Ckmt2 (creatine kinase, mitochondrial 2)
